# Tubulointerstitial Fibrosis

Organism: Rattus norvegicus
Source: Rat Genome Database disease ontology annotations
Evidence codes: IDA direct assay; IEP expression pattern; IMP mutant phenotype; ISO sequence orthology

A pathological condition where fibrous connective tissue invades the tubules and interstitium of the kidney.

Genes annotated directly (14):
- Azgp1 (alpha-2-glycoprotein 1, zinc-binding): exacerbates, ISO PMID:25788525 | treatment, ISO PMID:25788525
- Col1a1 (collagen type I alpha 1 chain): ameliorates, ISO PMID:32065356
- Epo (erythropoietin): treatment, ISO PMID:22678524
- Gclm (glutamate cysteine ligase, modifier subunit): IEP PMID:21152904
- Lefty1 (left right determination factor 1): ameliorates, ISO PMID:32065356
- Mir542 (microRNA 542): exacerbates, IDA PMID:32470449
- Mme (membrane metallo-endopeptidase): ISO from ClinVar PMID:25741868
- Pax2 (paired box 2): ISO from ClinVar PMID:20221250
- Ren (renin): ISO from ClinVar
- Slc38a8 (solute carrier family 38, member 8): ISO from ClinVar PMID:25741868
- Smad3 (SMAD family member 3): ameliorates, ISO PMID:32065356
- Tgfb1 (transforming growth factor, beta 1): IEP PMID:15007308 | ameliorates, IMP PMID:23249995; ISO PMID:32065356
- Tgfbi (transforming growth factor, beta induced): IEP PMID:15007308
- Umod (uromodulin): ISO from ClinVar

Identifier: DOID:9004303
Parent terms: is a renal fibrosis
